Organism: Drosophila melanogaster
Source: Gene Ontology annotations
Aspect: biological process
Evidence codes: IBA biological aspect of ancestor; IDA direct assay; IEA electronic annotation; IGI genetic interaction; IMP mutant phenotype; NAS non-traceable author statement; TAS traceable author statement

Genes annotated directly (9):
- Patr-1 (Protein associated with topo II related - 1): involved in, IMP PMID:20543818; IDA PMID:23863838; IEA; IBA
- pcm (pacman): involved in, NAS PMID:19285948
- DCP2 (Decapping protein 2): involved in, IDA PMID:18708044; NAS PMID:19285948; IEA; IBA
- DCP1 (Decapping protein 1): involved in, NAS PMID:19285948; IEA
- Ge-1 (Ge-1): involved in, IGI with me31B PMID:19029310; NAS PMID:19285948
- me31B (maternal expression at 31B): involved in, IGI with Ge-1 PMID:19029310; NAS PMID:19285948
- Dcps (Decapping enzyme, scavenger): involved in, IEA; IBA
- LSm1 (Like Sm 1): involved in, IBA
- Edc3 (Enhancer of decapping 3): involved in, TAS PMID:17923697; NAS PMID:19285948

Complexes and other annotated entities (1):
- RNA decapping and exonuclease complex: involved in, NAS PMID:19285948

GO term: deadenylation-dependent decapping of nuclear-transcribed mRNA
Cleavage of the 5'-cap of a nuclear mRNA triggered by shortening of the poly(A) tail to below a minimum functional length.
Identifier: GO:0000290
Synonyms: deadenylation-dependent decapping of nuclear mRNA; deadenylylation-dependent decapping
Parent terms: is a nuclear-transcribed mRNA catabolic process; is a mRNA methylguanosine-cap decapping; part of nuclear-transcribed mRNA catabolic process, deadenylation-dependent decay
